Gene set: U-0126 TTD 00011614
Species: Homo sapiens
Database: Enrichr library DSigDB
Set type: genes related to a drug: targets, kinase assay hits, perturbation signatures and literature links
Resource: http://tanlab.ucdenver.edu/DSigDB/DSigDBv1.0/

Genes (31):
AKT1 AKT2 AKT3 ALOX15 CHEK1 CYP1A2 CYP2D6 CYP3A4 EGFR EHMT2 GSK3B HPGD HSD17B10 LCK MAP2K1 MAP2K2 MAP2K7 MAPK1 MAPK11 MAPK12 MAPK14 MAPK8 MAPT PRKCA RAF1
ROCK1 RPS6KB1 SGK1 STK33 TDP1 VDR
